# abnormal basal metabolism

Organism: Mus musculus
Source: Mouse Genome Informatics, Mammalian Phenotype annotations of single-gene genotypes

any anomaly in heat production of an organism at the lowest level of cell chemistry in an inactive, awake, and fasting state

Genes whose perturbation gives this phenotype (6):
- Cd36 (CD36 molecule): Cd36<tm1Mfe>/Cd36<tm1Mfe> PMID:17440173
- Clock (clock circadian regulator): Clock<m1Jt>/Clock<m1Jt> PMID:15845877
- Gdf15 (growth differentiation factor 15): Gdf15<tm1Breit>/Gdf15<tm1Breit> PMID:23468844
- Igfbp3 (insulin-like growth factor binding protein 3): Igfbp3<tm1Lex>/Igfbp3<tm1Lex> PMID:20926583
- Per1 (period circadian clock 1): Per1<tm1Brd>/Per1<tm1Brd> PMID:18367514
- Per2 (period circadian clock 2): Per2<tm1Brd>/Per2<tm1Brd> PMID:18367514

Further genes annotated to more specific terms (40):
Acer1, Acot13, Akt1, Arrdc3, Arv1, Brd2, C1qtnf2, C2cd5, Cavin1, Cnot6l, Creb3, Dll1, Etfbkmt, Fto, Gdf3, Gfra2, Gnas, Hif1an, Htr2c, Htr6, Itprid2, Kcna3, Leap2, Mark2, Mpzl3,
Ncor1, Ndufa1, Nucks1, Oma1, Pitrm1, Ppp1r3g, Ptpn1, Synm, Tafa1, Tbc1d1, Tbc1d4, Tgfb1, Umod, Uqcrfs1, Vgf

Identifier: MP:0008961
Synonyms: abnormal heat production
Parent terms: is a abnormal metabolism
Child terms with annotated genes: increased basal metabolism (28); decreased basal metabolism (13)
